TEAD4 (part 3 of 4)
Homo sapiens, Harmonizome dataset ENCODE Transcription Factor Targets

TEA domain family member 4. This gene product is a member of the transcriptional enhancer factor (TEF) family of transcription factors, which contain the TEA/ATTS DNA-binding domain. It is preferentially expressed in the skeletal muscle, and binds to the M-CAT regulatory element found in promoters of muscle-specific genes to direct their gene expression. Alternatively spliced transcripts encoding distinct isoforms, some of which are translated through the use of a non-AUG (UUG) initiation codon, have been described for this gene. [provided by RefSeq, Jul 2008] (NCBI Entrez Gene Database, 7004)

Link: http://www.ncbi.nlm.nih.gov/gene/7004
Set type: transcription factor
Association: target gene-transcription factor associations by binding of transcription factor near transcription start site of gene
Measurement: transcription factor DNA-binding by ChIP-seq

Genes, continued:
KLHL38, KLHL4, KLHL40, KLHL42, KLHL5, KLHL6, KLHL7, KLHL8, KLK1, KLK10, KLK13, KLK5, KLK6, KLK8, KLKP1, KLLN, KLRC2, KLRC3, KLRC4, KLRC4-KLRK1, KLRG2, KMO, KMT2A, KMT2C, KMT2D,
KMT2E, KMT5A, KNG1, KNL1, KNOP1, KNSTRN, KNTC1, KPNA1, KPNA2, KPNA3, KPNA4, KPNA5, KPNA6, KPNA7, KPNB1, KPTN, KRABD1, KRABD3, KRAS, KRCC1, KREMEN2, KRI1, KRIT1, KRR1, KRT10,
KRT13, KRT15, KRT17, KRT18, KRT19, KRT19P2, KRT2, KRT23, KRT3, KRT33A, KRT33B, KRT5, KRT7, KRT73, KRT77, KRT78, KRT8, KRT80, KRT86, KRT9, KRTAP10-12, KRTAP10-4, KRTAP10-6, KRTAP13-3, KRTAP2-2,
KRTAP2-4, KRTAP21-3, KRTAP3-1, KRTAP3-2, KRTAP4-8, KRTAP5-7, KRTAP7-1, KRTCAP2, KRTCAP3, KSR2, KTI12, KTN1, KTN1-AS1, KXD1, KYAT1, KYAT3, KYNU, L1CAM, L1TD1, L2HGDH, L3HYPDH, LACC1, LACTB2, LAD1, LAGE3,
LAMA1, LAMA5, LAMB1, LAMB2, LAMB3, LAMC1, LAMC2, LAMC3, LAMP1, LAMP3, LAMP5, LAMTOR1, LAMTOR2, LAMTOR4, LAMTOR5, LANCL1, LANCL2, LAP3, LAPTM4A, LAPTM4B, LAPTM5, LARGE2, LARP1, LARP1B, LARP4,
LARP7, LARS1, LARS2, LAS1L, LASP1, LATS1, LATS2, LAYN, LBH, LBP, LBR, LBX2, LCA5, LCA5L, LCAT, LCK, LCLAT1, LCMT1, LCMT2, LCN2, LCN8, LCOR, LCORL, LCP1, LCP2,
LCTL, LDAH, LDB1, LDB3, LDHA, LDHB, LDLR, LDLRAD1, LDLRAP1, LEAP2, LEF1, LEKR1, LEMD2, LEMD3, LENEP, LENG1, LENG8, LENG9, LEO1, LEPR, LEPROT, LEPROTL1, LETM1, LETM2, LETMD1,
LGALS1, LGALS12, LGALS3, LGALS3BP, LGALS8, LGALS8-AS1, LGALSL, LGI4, LGMN, LGR4, LGR5, LGR6, LHB, LHCGR, LHFPL2, LHFPL4, LHFPL5, LHFPL6, LHPP, LHX2, LHX3, LHX4, LHX8, LIAS, LIAT1,
LIG1, LIG3, LIG4, LILRA2, LIMA1, LIMD1, LIMD2, LIMK2, LIMS1, LIN28A, LIN28B, LIN52, LIN54, LIN7A, LIN7B, LIN7C, LIN9, LINC00028, LINC00092, LINC00102, LINC00111, LINC00112, LINC00113, LINC00115, LINC00161,
LINC00173, LINC00184, LINC00189, LINC00200, LINC00221, LINC00222, LINC00235, LINC00239, LINC00240, LINC00242, LINC00261, LINC00265, LINC00273, LINC00313, LINC00324, LINC00327, LINC00336, LINC00339, LINC00347, LINC00466, LINC00467, LINC00471, LINC00472, LINC00473, LINC00474,
LINC00475, LINC00479, LINC00482, LINC00485, LINC00511, LINC00518, LINC00525, LINC00526, LINC00574, LINC00596, LINC00612, LINC00652, LINC00862, LINC01011, LINC01194, LINC01465, LINC01547, LINC01549, LINC01551, LINC01555, LINC01565, LINC01588, LINC01600, LINC01621, LINC01816,
LINC01963, LINC02167, LINC02249, LINC02817, LINC02870, LINC02872, LINC02875, LINC02897, LINC02901, LINC02913, LINC03033, LINC03040, LINC03042, LINGO1, LINS1, LIPA, LIPC, LIPT1, LIPT2, LIX1, LLGL2, LLPH, LMAN1, LMAN2, LMAN2L,
LMBR1, LMBR1L, LMBRD1, LMBRD2, LMCD1, LMF2, LMLN, LMNA, LMNB1, LMNB2, LMNTD2, LMO2, LMO7, LMOD1, LMTK2, LMX1B, LNP1, LNPEP, LNPK, LNX1, LNX2, LOC100093631, LOC100126784, LOC100128076, LOC100128164,
LOC100128176, LOC100128239, LOC100128288, LOC100128361, LOC100128398, LOC100128531, LOC100128682, LOC100129046, LOC100129361, LOC100129518, LOC100129620, LOC100129917, LOC100129931, LOC100130093, LOC100130238, LOC100130264, LOC100130417, LOC100130451, LOC100130691, LOC100130705, LOC100130880, LOC100130950, LOC100130987, LOC100131347, LOC100131496,
LOC100131564, LOC100131655, LOC100131691, LOC100132111, LOC100132146, LOC100132215, LOC100132352, LOC100132356, LOC100132741, LOC100132891, LOC100133091, LOC100133315, LOC100134868, LOC100190940, LOC100192426, LOC100268168, LOC100270746, LOC100270804, LOC100271832, LOC100272217, LOC100286922, LOC100287015, LOC100287036, LOC100287042, LOC100287792,
LOC100287944, LOC100288069, LOC100288181, LOC100288748, LOC100288842, LOC100288846, LOC100288911, LOC100288974, LOC100289230, LOC100289361, LOC100289495, LOC100289511, LOC100289561, LOC100294362, LOC100379224, LOC100422737, LOC100499194, LOC100499484, LOC100499489, LOC100505549, LOC100505658, LOC100505666, LOC100505782, LOC100505795, LOC100506023,
LOC100506083, LOC100506172, LOC100506178, LOC100506207, LOC100506368, LOC100506469, LOC100506548, LOC100506688, LOC100506713, LOC100506746, LOC100506801, LOC100506804, LOC100506844, LOC100506990, LOC100507053, LOC100507140, LOC100507156, LOC100507194, LOC100507217, LOC100507250, LOC100507346, LOC100507351, LOC100507373, LOC100507377, LOC100507462,
LOC100507501, LOC100507537, LOC100507557, LOC100507564, LOC100507577, LOC100507600, LOC100507634, LOC100630918, LOC100630923, LOC113230, LOC143666, LOC145474, LOC145783, LOC145837, LOC146513, LOC148413, LOC148709, LOC150776, LOC151174, LOC152225, LOC153684, LOC154761, LOC157273, LOC200726, LOC256880,
LOC257396, LOC283194, LOC283335, LOC283693, LOC283731, LOC283856, LOC283922, LOC284023, LOC284080, LOC284395, LOC284648, LOC284661, LOC284837, LOC284865, LOC284950, LOC285074, LOC285484, LOC285629, LOC285847, LOC286059, LOC286189, LOC286190, LOC286238, LOC286359, LOC286367,
LOC339166, LOC339529, LOC339593, LOC339803, LOC339807, LOC339874, LOC344967, LOC374443, LOC375196, LOC388242, LOC388692, LOC389033, LOC389247, LOC389705, LOC391322, LOC399715, LOC399815, LOC400548, LOC400927, LOC400940, LOC400958, LOC401052, LOC401463, LOC439994, LOC440028,
LOC440117, LOC440434, LOC440600, LOC440700, LOC440910, LOC441204, LOC441666, LOC442132, LOC554223, LOC613038, LOC63930, LOC641746, LOC642236, LOC642361, LOC642846, LOC642852, LOC643201, LOC643339, LOC643387, LOC643770, LOC643923, LOC644145, LOC644656, LOC644838, LOC644961,
LOC645434, LOC645513, LOC646626, LOC646862, LOC646903, LOC646938, LOC646999, LOC647323, LOC648691, LOC648987, LOC652276, LOC653486, LOC727710, LOC728084, LOC728175, LOC728554, LOC728613, LOC728730, LOC728739, LOC728743, LOC728752, LOC729506, LOC729911, LOC729970, LOC730101,
LOC730102, LOC730668, LOC81691, LOC90246, LOC93622, LOH12CR2, LONP1, LONP2, LONRF1, LONRF3, LOX, LOXHD1, LOXL1, LOXL2, LOXL3, LOXL4, LPAL2, LPAR1, LPAR2, LPAR5, LPCAT2, LPCAT3, LPCAT4, LPGAT1, LPIN1,
LPIN2, LPIN3, LPL, LPP, LPP-AS2, LPXN, LRAT, LRATD1, LRATD2, LRBA, LRCH1, LRCH3, LRCH4, LRFN2, LRFN4, LRFN5, LRG1, LRIF1, LRIG2, LRIG3, LRIT2, LRP1, LRP10, LRP11, LRP12,
LRP1B, LRP2, LRP2BP, LRP4, LRP5, LRP5L, LRP6, LRP8, LRPPRC, LRR1, LRRC1, LRRC10B, LRRC14, LRRC15, LRRC20, LRRC24, LRRC26, LRRC27, LRRC28, LRRC32, LRRC34, LRRC36, LRRC37A3, LRRC3B, LRRC3C,
LRRC4, LRRC40, LRRC41, LRRC42, LRRC45, LRRC46, LRRC47, LRRC56, LRRC57, LRRC58, LRRC59, LRRC61, LRRC71, LRRC73, LRRC75A, LRRC8A, LRRC8B, LRRC8C, LRRC8C-DT, LRRC8D, LRRCC1, LRRFIP2, LRRIQ1, LRRIQ3, LRRK1,
LRRK2, LRRN1, LRRN4, LRRTM1, LRRTM3, LRRTM4, LRSAM1, LRTM1, LRTM2, LRTOMT, LRWD1, LSG1, LSM1, LSM10, LSM11, LSM12, LSM14A, LSM14B, LSM3, LSM4, LSM5, LSM6, LSM7, LSMEM1, LSR,
LSS, LTA4H, LTAP1, LTBP1, LTBP2, LTBP3, LTBR, LTK, LTN1, LTO1, LTV1, LUC7L, LUC7L2, LUC7L3, LURAP1, LURAP1L, LUZP1, LUZP6, LVRN, LY6E, LY6E-DT, LY6K, LY6S-AS1, LY75, LY75-CD302,
LYG2, LYL1, LYN, LYPD1, LYPD2, LYPD4, LYPD6, LYPLA1, LYPLA2, LYPLAL1, LYRM1, LYRM4, LYRM7, LYRM9, LYSMD1, LYSMD3, LYSMD4, LYZ, LYZL6, LZIC, LZTFL1, LZTR1, LZTS2, LZTS3, M1AP,
M6PR, MAB21L1, MAB21L4, MACC1, MACF1, MACIR, MACROD1, MACROD2, MACROH2A1, MACROH2A2, MAD1L1, MAD2L1, MAD2L1BP, MAD2L2, MADD, MAEA, MAF, MAF1, MAFA, MAFB, MAFF, MAFG, MAFG-AS1, MAG, MAGEB2,
MAGED2, MAGEF1, MAGI1, MAGI2, MAGI2-AS3, MAGIX, MAGOH, MAGOHB, MAGT1, MAIP1, MAJIN, MAK, MAK16, MAL2, MALAT1, MALL, MALSU1, MALT1, MAMDC2, MAML1, MAML2, MAML3, MAMSTR, MAN1A1, MAN1A2,
MAN1B1, MAN1C1, MAN2A1, MAN2A2, MAN2B1, MAN2C1, MANBA, MANBAL, MANEA, MANEAL, MANF, MANSC1, MAOB, MAP1A, MAP1B, MAP1LC3B, MAP1LC3B2, MAP1LC3C, MAP1S, MAP2, MAP2K1, MAP2K3, MAP2K4, MAP2K5, MAP2K6,
MAP2K7, MAP3K1, MAP3K11, MAP3K12, MAP3K13, MAP3K14, MAP3K21, MAP3K3, MAP3K4, MAP3K5, MAP3K6, MAP3K7, MAP3K8, MAP4, MAP4K1, MAP4K2, MAP4K3, MAP4K4, MAP4K5, MAP6D1, MAP7, MAP7D1, MAPDA, MAPK1, MAPK11,
MAPK13, MAPK14, MAPK15, MAPK1IP1L, MAPK3, MAPK6, MAPK7, MAPK8IP1, MAPK8IP2, MAPK8IP3, MAPKAP1, MAPKAPK2, MAPKAPK3, MAPKAPK5, MAPKAPK5-AS1, MAPKBP1, MAPRE1, MAPRE2, MAPRE3, MAPT, MARCHF1, MARCHF11, MARCHF2, MARCHF3, MARCHF4,
MARCHF5, MARCHF6, MARCHF7, MARCHF8, MARCKS, MARCKSL1, MARF1, MARK1, MARK2, MARK2P9, MARK3, MARS1, MARS2, MARVELD1, MARVELD2, MASP1, MASP2, MAST1, MAST2, MASTL, MAT1A, MAT2A, MAT2B, MATCAP1, MATCAP2,
MATK, MATN1, MATN2, MATN3, MATN4, MATR3, MAU2, MAVS, MAX, MAZ, MB, MB21D2, MBD1, MBD2, MBD3, MBD4, MBD5, MBD6, MBIP, MBL2, MBLAC1, MBLAC2, MBNL1, MBNL2, MBNL3,
MBOAT1, MBOAT2, MBOAT4, MBOAT7, MBTD1, MBTPS1, MBTPS2, MC1R, MCAM, MCAT, MCC, MCCC1, MCCC2, MCCD1, MCEE, MCF2L, MCF2L-AS1, MCF2L2, MCFD2, MCHR1, MCIDAS, MCL1, MCM10, MCM2, MCM3,
MCM3AP, MCM3AP-AS1, MCM4, MCM5, MCM6, MCM7, MCM8, MCM9, MCMBP, MCOLN1, MCOLN3, MCPH1, MCRIP1, MCRIP2, MCRS1, MCTP1, MCTS1, MCTS2, MCU, MCUB, MCUR1, MDC1, MDFI, MDGA1, MDGA2,
MDH1, MDH1B, MDH2, MDK, MDM2, MDM4, MDN1, MDP1, ME1, ME3, MEA1, MEAF6, MECOM, MECP2, MECR, MED1, MED11, MED12L, MED13, MED13L, MED14, MED15, MED16, MED17, MED18,
MED19, MED20, MED21, MED22, MED23, MED25, MED26, MED28, MED29, MED4, MED7, MED8, MED9, MEF2A, MEF2B, MEF2D, MEGF10, MEGF11, MEGF8, MEGF9, MEI1, MEIG1, MEIOB, MEIOC, MEIS1,
MEIS2, MEIS3, MELTF, MELTF-AS1, MEMO1, MEN1, MEOX1, MEOX2, MEPCE, MERTK, MESD, MESP1, MESP2, MEST, MESTIT1, MET, METAP1, METAP1D, METAP2, METTL1, METTL13, METTL14, METTL15, METTL16, METTL17,
METTL18, METTL21A, METTL23, METTL25, METTL25B, METTL26, METTL2A, METTL2B, METTL3, METTL4, METTL5, METTL6, METTL8, METTL9, MEX3A, MEX3B, MEX3C, MEX3D, MFAP1, MFAP3, MFAP3L, MFAP4, MFAP5, MFGE8, MFHAS1,
MFN1, MFN2, MFNG, MFSD1, MFSD11, MFSD12, MFSD2A, MFSD2B, MFSD6L, MFSD8, MGA, MGARP, MGAT1, MGAT2, MGAT3, MGAT4A, MGAT4B, MGAT5B, MGC16025, MGC2889, MGC45800, MGC72080, MGME1, MGRN1, MGST1,
MGST2, MGST3, MIA2, MIA3, MIAT, MIB1, MIB2, MICAL1, MICAL2, MICALL1, MICALL2, MICOS10, MICOS10-NBL1, MICOS13, MICU1, MICU2, MID1, MID1IP1, MIDEAS, MIDN, MIEF2, MIEN1, MIER1, MIER2, MIF,
MIF4GD, MIGA1, MIGA2, MIIP, MILR1, MIMS1, MINDY1, MINDY2, MINDY3, MINDY4, MINK1, MINPP1, MIOS, MIOX, MIPEP, MIPOL1, MIR100, MIR100HG, MIR101-2, MIR103A2, MIR103B2, MIR106B, MIR10A, MIR1181, MIR1182,
MIR1185-1, MIR1204, MIR1205, MIR1206, MIR1207, MIR1208, MIR1224, MIR1225, MIR1226, MIR1227, MIR1229, MIR1234, MIR124-1, MIR124-2, MIR124-3, MIR1245A, MIR1245B, MIR1250, MIR1252, MIR1253, MIR1257, MIR126, MIR1260B, MIR1265, MIR128-2,
MIR1281, MIR1282, MIR1284, MIR1286, MIR1288, MIR1292, MIR1306, MIR1307, MIR130A, MIR130B, MIR132, MIR133B, MIR135B, MIR137, MIR138-1, MIR139, MIR141, MIR142, MIR143, MIR144, MIR145, MIR1469, MIR146B, MIR148A, MIR148B,
MIR149, MIR150, MIR153-1, MIR1538, MIR1539, MIR155, MIR155HG, MIR17, MIR17HG, MIR181A2HG, MIR181B2, MIR182, MIR184, MIR18A, MIR1908, MIR191, MIR1914, MIR1915, MIR1915HG, MIR193B, MIR194-1, MIR196A1, MIR196B, MIR197, MIR199A2,
MIR19A, MIR19B1, MIR200C, MIR202, MIR203A, MIR203B, MIR205, MIR205HG, MIR20A, MIR21, MIR2110, MIR2116, MIR212, MIR215, MIR219A2, MIR219B, MIR22, MIR221, MIR222, MIR223, MIR2277, MIR22HG, MIR2392, MIR23A, MIR23AHG,
MIR24-2, MIR25, MIR2682, MIR26A1, MIR26A2, MIR26B, MIR27A, MIR2861, MIR29A, MIR300, MIR301B, MIR302A, MIR302B, MIR302C, MIR302D, MIR30A, MIR30B, MIR30C1, MIR3117, MIR3124, MIR3125, MIR3128, MIR3131, MIR3142, MIR3143,
MIR3148, MIR3150A, MIR3150B, MIR3153, MIR3155A, MIR3155B, MIR3158-1, MIR3158-2, MIR3160-1, MIR3160-2, MIR3165, MIR3170, MIR3175, MIR3176, MIR3178, MIR3180-1, MIR3180-2, MIR3180-3, MIR3180-4, MIR3180-5, MIR3184, MIR3185, MIR3187, MIR3188, MIR3189,
MIR3190, MIR3191, MIR3193, MIR3198-2, MIR3199-1, MIR3199-2, MIR31HG, MIR320A, MIR320C2, MIR324, MIR326, MIR330, MIR335, MIR33B, MIR34B, MIR34C, MIR3529, MIR3610, MIR3613, MIR3615, MIR3616, MIR3618, MIR3621, MIR3646, MIR3648-1,
MIR3649, MIR3651, MIR3652, MIR3654, MIR3655, MIR3656, MIR365A, MIR3660, MIR3661, MIR3662, MIR3663, MIR3667HG, MIR3668, MIR367, MIR3675, MIR3678, MIR3682, MIR3684, MIR3687-1, MIR3688-1, MIR3688-2, MIR3692, MIR375, MIR376A1, MIR376A2,
MIR376B, MIR376C, MIR378D2, MIR3908, MIR3912, MIR3913-1, MIR3913-2, MIR3917, MIR3918, MIR3925, MIR3926-1, MIR3926-2, MIR3928, MIR3936, MIR3936HG, MIR3939, MIR3960, MIR3973, MIR423, MIR425, MIR4252, MIR4256, MIR4257, MIR4258, MIR4276,
MIR4279, MIR4280, MIR4281, MIR4289, MIR4308, MIR4309, MIR4322, MIR4420, MIR4426, MIR4427, MIR4429, MIR4434, MIR4435-1, MIR4435-2, MIR4437, MIR4439, MIR4441, MIR4442, MIR4449, MIR4451, MIR4453, MIR4453HG, MIR4454, MIR4460, MIR4461,
MIR4462, MIR4466, MIR4469, MIR4470, MIR4471, MIR4472-2, MIR4478, MIR4479, MIR4485, MIR4488, MIR4492, MIR449A, MIR449B, MIR449C, MIR4500HG, MIR4505, MIR4515, MIR4519, MIR451A, MIR451B, MIR4521, MIR4522, MIR4523, MIR4529, MIR4530,
MIR4531, MIR4540, MIR455, MIR4633, MIR4638, MIR4643, MIR4645, MIR4646, MIR4647, MIR4648, MIR4651, MIR4657, MIR4658, MIR4659A, MIR4659B, MIR4664, MIR4666A, MIR4669, MIR4674, MIR4676, MIR4677, MIR4678, MIR4679-1, MIR4679-2, MIR4681,
MIR4683, MIR4687, MIR4690, MIR4695, MIR4698, MIR4703, MIR4706, MIR4707, MIR4708, MIR4714, MIR4716, MIR4724, MIR4727, MIR4729, MIR4732, MIR4733, MIR4734, MIR4736, MIR4738, MIR4740, MIR4741, MIR4744, MIR4749, MIR4751, MIR4754,
MIR4756, MIR4757, MIR4761, MIR4766, MIR4767, MIR4770, MIR4779, MIR4781, MIR4784, MIR4785, MIR4792, MIR4797, MIR4801, MIR483, MIR484, MIR492, MIR548AD, MIR548B, MIR548H2, MIR548J, MIR548W, MIR549A, MIR550A3, MIR554, MIR557,
MIR563, MIR564, MIR568, MIR570, MIR583, MIR589, MIR591, MIR601, MIR609, MIR611, MIR612, MIR615, MIR618, MIR620, MIR622, MIR623, MIR626, MIR632, MIR636, MIR638, MIR639, MIR641, MIR647, MIR648, MIR654,
MIR659, MIR661, MIR663A, MIR663B, MIR7-2, MIR7-3, MIR7-3HG, MIR708, MIR760, MIR762, MIR766, MIR885, MIR9-1, MIR9-2, MIR92A1, MIR92B, MIR93, MIR933, MIR942, MIR99B, MIRLET7BHG, MIRLET7D, MIRLET7E, MIRLET7I, MIS12,
MIS18A, MIS18BP1, MISO1, MISP, MITD1, MIX23, MIXL1, MKI67, MKKS, MKLN1, MKNK1, MKNK2, MKRN1, MKRN2, MKRN3, MKS1, MKX, MLEC, MLF1, MLF2, MLH1, MLH3, MLKL, MLLT1, MLLT10,
MLLT11, MLLT3, MLLT6, MLNR, MLST8, MLX, MLXIP, MLXIPL, MMAA, MMAB, MMACHC, MMADHC, MMD, MME, MMGT1, MMP10, MMP11, MMP15, MMP16, MMP19, MMP23A, MMP23B, MMP24, MMRN2, MMS19,
MMS22L, MMUT, MN1, MNAT1, MND1, MNMIP1, MNS1, MNT, MNX1, MOAP1, MOB1A, MOB1B, MOB2, MOB3A, MOB3B, MOB3C, MOB4, MOCOS, MOCS2, MOCS3, MOGAT1, MOGAT2, MOGAT3, MOGS, MOK,
MON1A, MON2, MORC1, MORC2, MORC3, MORF4L1, MORF4L2, MORN1, MORN2, MORN3, MORN5, MOSMO, MOSPD1, MOSPD2, MOSPD3, MOV10, MPC1, MPC2, MPDU1, MPG, MPHOSPH10, MPHOSPH6, MPI, MPLKIP, MPND,
MPP1, MPP2, MPP4, MPPED2, MPST, MPV17, MPV17L, MPV17L2, MPZ, MPZL1, MPZL2, MPZL3, MRAS, MRC2, MRE11, MREG, MRFAP1, MRFAP1L1, MRGBP, MRGPRE, MRGPRF, MRGPRG, MRGPRG-AS1, MRGPRX1, MRGPRX4,
MRI1, MRM1, MRM2, MRM3, MRNIP, MROH6, MROH8, MRPL1, MRPL10, MRPL11, MRPL12, MRPL13, MRPL14, MRPL15, MRPL16, MRPL17, MRPL18, MRPL19, MRPL2, MRPL20, MRPL21, MRPL22, MRPL23, MRPL23-AS1, MRPL24,
MRPL27, MRPL28, MRPL3, MRPL30, MRPL32, MRPL33, MRPL34, MRPL35, MRPL36, MRPL37, MRPL38, MRPL39, MRPL4, MRPL40, MRPL41, MRPL42, MRPL43, MRPL44, MRPL45, MRPL45P2, MRPL46, MRPL47, MRPL48, MRPL49, MRPL50,
MRPL51, MRPL52, MRPL53, MRPL54, MRPL55, MRPL57, MRPL58, MRPL9, MRPS10, MRPS11, MRPS12, MRPS14, MRPS15, MRPS16, MRPS17, MRPS18A, MRPS18C, MRPS2, MRPS21, MRPS22, MRPS23, MRPS24, MRPS25, MRPS27, MRPS28,
MRPS30, MRPS31, MRPS33, MRPS34, MRPS35, MRPS5, MRPS6, MRPS7, MRPS9, MRRF, MRS2, MRTFA, MRTFB, MRTO4, MS4A3, MS4A4A, MS4A6A, MS4A7, MS4A8, MSANTD2, MSANTD3, MSANTD3-TMEFF1, MSANTD4, MSC, MSH2,
MSH3, MSH4, MSH6, MSL1, MSL2, MSL3B, MSLN, MSLNL, MSMO1, MSN, MSRA, MSRB1, MSRB2, MSRB3, MST1, MST1L, MST1P2, MSTO1, MSTO2P, MSX1, MT1E, MT2A, MT3, MTA2, MTA3,
MTAP, MTARC1, MTARC2, MTBP, MTCH1, MTCH2, MTCP1, MTDH, MTERF1, MTERF2, MTERF3, MTERF4, MTF1, MTF2, MTFP1, MTFR1, MTFR1L, MTFR2, MTG1, MTG2, MTHFD1, MTHFD1L, MTHFD2, MTHFD2L, MTHFR,
MTHFS, MTIF2, MTIF3, MTM1, MTMR1, MTMR10, MTMR12, MTMR14, MTMR2, MTMR3, MTMR4, MTMR7, MTMR9, MTMR9LP, MTNAP1, MTO1, MTOR, MTPAP, MTPN, MTR, MTRES1, MTREX, MTRF1, MTRF1L, MTRFR,
MTRNR2L1, MTRNR2L2, MTRNR2L8, MTRR, MTSS1, MTTP, MTURN, MTUS1, MTVR2, MTX1, MTX2, MTX3, MUC1, MUC15, MUCL1, MUCL3, MUL1, MUM1, MUS81, MUSTN1, MUTYH, MVB12A, MVD, MVK, MVP,
MXD1, MXD3, MXD4, MXI1, MXRA7, MYADM, MYB, MYBL1, MYBL2, MYBPC2, MYBPHL, MYC, MYCBP, MYCBP2, MYCL, MYCN, MYCNOS, MYCT1, MYD88, MYDGF, MYEOV, MYF6, MYG1, MYH10, MYH11,
MYH14, MYH7, MYH7B, MYH9, MYL11, MYL12A, MYL12B, MYL4, MYL5, MYL6, MYL6B, MYL7, MYL9, MYLIP, MYLK-AS1, MYLK3, MYLK4, MYNN, MYO10, MYO15B, MYO18A, MYO18B, MYO19, MYO1A, MYO1B,
MYO1C, MYO1D, MYO1E, MYO1F, MYO1H, MYO3B, MYO5A, MYO5B, MYO6, MYO7A, MYO9A, MYO9B, MYOF, MYOM1, MYORG, MYPOP, MYRF-AS1, MYRIP, MYSM1, MYZAP, MZF1, MZT1, MZT2A, MZT2B, N4BP1,
N4BP2, N4BP2L2, N4BP3, NAA15, NAA16, NAA20, NAA25, NAA35, NAA38, NAA40, NAA50, NAA60, NAA80, NAAA, NAALAD2, NAALADL1, NAB1, NAB2, NABP1, NABP2, NACA, NACA4P, NACC1, NACC2, NADK,
NADK2, NADSYN1, NAE1, NAF1, NAGA, NAGK, NAGLU, NAGPA, NAGS, NAIF1, NALF1, NALF2, NAMPT, NANOG, NANOS1, NANOS2, NANP, NANS, NAP1L1, NAP1L3, NAP1L4, NAPA, NAPB, NAPEPLD, NAPG,
NAPRT, NAPSA, NARF, NARS1, NARS2, NASP, NAT10, NAT16, NAT8, NAT8B, NAT9, NATD1, NAV1, NAXD, NAXE, NBAS, NBEA, NBEAL1, NBEAL2, NBN, NBPF1, NBPF10, NBPF15, NBR1, NBR2,
NCALD, NCAM1, NCAM2, NCAPD2, NCAPD3, NCAPG, NCAPG2, NCAPH, NCAPH2, NCBP1, NCBP2, NCBP3, NCCRP1, NCDN, NCEH1, NCK1, NCKAP1, NCKAP1L, NCKAP5L, NCKIPSD, NCLN, NCOA3, NCOA4, NCOA5, NCOA6,
NCOA7, NCOR1, NCOR2, NCR1, NCR3LG1, NCRUPAR, NCSTN, NDC1, NDC80, NDE1, NDEL1, NDFIP1, NDFIP2, NDN, NDRG1, NDRG2, NDRG4, NDST2, NDST3, NDST4, NDUFA1, NDUFA10, NDUFA11, NDUFA12, NDUFA13,
NDUFA2, NDUFA3, NDUFA5, NDUFA6, NDUFA7, NDUFA8, NDUFA9, NDUFAB1, NDUFAF1, NDUFAF2, NDUFAF3, NDUFAF4, NDUFAF5, NDUFAF6, NDUFAF7, NDUFAF8, NDUFB1, NDUFB10, NDUFB11, NDUFB2, NDUFB3, NDUFB5, NDUFB6, NDUFB7, NDUFB9,
NDUFC1, NDUFC2, NDUFC2-KCTD14, NDUFS1, NDUFS3, NDUFS4, NDUFS5, NDUFS6, NDUFS7, NDUFS8, NDUFV1, NDUFV2, NDUFV3, NEAT1, NEBL, NECAB1, NECAB3, NECAP1, NECAP2, NECTIN1, NECTIN2, NECTIN3, NECTIN3-AS1, NEDD1, NEDD4,
NEDD4L, NEDD8, NEDD8-MDP1, NEDD9, NEFH, NEFL, NEFM, NEGR1, NEIL1, NEIL2, NEIL3, NEK1, NEK11, NEK2, NEK3, NEK4, NEK5, NEK6, NEK7, NEK8, NEK9, NELFA, NELFB, NEMF, NENF,
NEO1, NES, NETO2, NEU1, NEU3, NEU4, NEURL1, NEURL2, NEURL3, NEURL4, NEUROD1, NEUROD4, NEUROG1, NEUROG3, NEXMIF, NEXN, NF1, NF2, NFAT5, NFATC2, NFATC2IP, NFATC3, NFATC4, NFE2, NFE2L1,
NFE2L2, NFE2L3, NFIA, NFIC, NFIL3, NFIX, NFKB1, NFKB2, NFKBIA, NFKBIB, NFKBID, NFKBIE, NFKBIL1, NFKBIZ, NFRKB, NFS1, NFU1, NFX1, NFXL1, NFYA, NFYB, NFYC, NGB, NGDN, NGEF,
NGF, NGFR, NGLY1, NGRN, NHEJ1, NHLH1, NHLRC1, NHLRC2, NHLRC3, NHLRC4, NHP2, NHS, NHSL1, NHSL1-AS1, NHSL3, NIBAN1, NIBAN2, NICN1, NID1, NID2, NIF3L1, NIFK, NIM1K, NINJ1, NIP7,
NIPA1, NIPA2, NIPAL1, NIPAL2, NIPAL3, NIPBL, NIPSNAP1, NIPSNAP2, NIPSNAP3A, NIPSNAP3B, NISCH, NIT1, NIT2, NKAIN2, NKAP, NKAPD1, NKAPP1, NKD1, NKIRAS1, NKIRAS2, NKRF, NKTR, NKX2-3, NKX2-6, NKX3-2,
NLE1, NLGN1, NLGN3, NLK, NLN, NLRC4, NLRP14, NLRP3, NLRP6, NLRX1, NMBR, NME1, NME1-NME2, NME2, NME3, NME4, NME6, NME7, NME9, NMI, NMNAT1, NMNAT2, NMNAT3, NMRAL1, NMRK1,
NMS, NMT1, NMT2, NMU, NNAT, NNMT, NNT, NOA1, NOB1, NOC2L, NOC3L, NOC4L, NOCT, NOD1, NODAL, NOG, NOL10, NOL11, NOL12, NOL3, NOL4, NOL4L, NOL6, NOL7, NOL8,
NOL9, NOLC1, NOM1, NOMO1, NOMO2, NOMO3, NONO, NOP10, NOP14, NOP14-AS1, NOP16, NOP2, NOP53, NOP56, NOP58, NOP9, NOS1AP, NOS2, NOS3, NOSIP, NOTCH1, NOTCH2, NOTCH2NLA, NOTCH3, NOTUM,
NOXA1, NOXO1, NPAS1, NPAS2, NPAS3, NPAS4, NPAT, NPB, NPBWR1, NPC1, NPC2, NPDC1, NPEPPS, NPHP1, NPHP3, NPHP3-ACAD11, NPHP3-AS1, NPHS1, NPL, NPLOC4, NPM1, NPPA-AS1, NPPB, NPPC, NPR1,
NPR3, NPRL2, NPRL3, NPTN, NPTX2, NPY2R, NQO1, NQO2, NR0B2, NR1D1, NR1D2, NR1H2, NR1H3, NR1H4, NR1I3, NR2C1, NR2C2, NR2C2AP, NR2E1, NR2F1, NR2F2, NR2F6, NR4A2, NR4A3, NR5A2,
NR6A1, NRADDP, NRARP, NRAS, NRBF2, NRBP1, NRCAM, NRDC, NRF1, NRG2, NRG4, NRIP1, NRIP3, NRK, NRL, NRM, NRN1, NRN1L, NRP1, NRP2, NRROS, NRSN1, NRSN2, NRXN1, NRXN2,
NRXN3, NSA2, NSD1, NSDHL, NSFL1C, NSG1, NSG2, NSL1, NSMAF, NSMCE1, NSMCE2, NSMCE4A, NSRP1, NSUN2, NSUN3, NSUN4, NSUN5, NSUN5P1, NSUN5P2, NSUN6, NSUN7, NT5C, NT5C1A, NT5C2, NT5C3A,
NT5DC1, NT5DC2, NT5DC3, NT5E, NT5M, NTAN1, NTF4, NTHL1, NTMT1, NTMT2, NTN3, NTNG1, NTNG2, NTPCR, NTRK1, NTRK2, NTRK3, NTSR2, NUAK1, NUAK2, NUB1, NUBP1, NUBP2, NUBPL, NUCB1,
NUCB2, NUCKS1, NUCLEOLIN, NUDC, NUDCD1, NUDCD2, NUDCD3, NUDT1, NUDT13, NUDT14, NUDT15, NUDT16, NUDT16L2P, NUDT17, NUDT18, NUDT19, NUDT2, NUDT21, NUDT22, NUDT3, NUDT4, NUDT4B, NUDT5, NUDT6, NUDT7,
NUDT8, NUDT9, NUF2, NUFIP1, NUFIP2, NUMA1, NUMB, NUMBL, NUP107, NUP133, NUP153, NUP155, NUP160, NUP188, NUP205, NUP210, NUP214, NUP35, NUP37, NUP42, NUP43, NUP50, NUP54, NUP58, NUP62,
NUP62CL, NUP85, NUP88, NUP93, NUP98, NUS1, NUSAP1, NUTF2, NVL, NWD2, NXF1, NXNL2, NXPE3, NXPH1, NXPH2, NXPH3, NXT1, NXT2, NYAP1, NYAP2, OARD1, OAS3, OAT, OAZ1, OAZ2,
OAZ3, OBI1, OBSL1, OCEL1, OCIAD1, OCLN, OCM, OCRL, OCSTAMP, ODAD1, ODAD2, ODAD3, ODAM, ODC1, ODF2L, ODF4, ODR4, OFD1, OGA, OGDH, OGDHL, OGFOD1, OGFOD2, OGFR, OGG1,
OGT, OIP5, OIP5-AS1, OLA1, OLFM2, OLFM3, OLFML1, OLFML3, OLIG2, OLMALINC, OMA1, ONECUT2, OPA1, OPA3, OPCML, OPHN1, OPN1SW, OPN3, OPRD1, OPRM1, OPTN, OR10K2, OR10Z1, OR13C2, OR1E1,
OR1E2, OR2A14, OR2AE1, OR2C3, OR2F1, OR2F2, OR2L13, OR2Z1, OR4K5, OR4N5, OR4X2, OR51B5, OR51D1, OR51T1, OR52A1, OR52A5, OR52B6, OR7E91P, OR7G1, OR8B8, OR8G2P, ORAI1, ORAI3, ORC1, ORC2
